Set: P6.ppp(WBbt:0007260)
Species: Caenorhabditis elegans
Database: WormEnrichr library Anatomic Associations WormBase 2018
Set type: genes associated with an anatomical structure

Genes (31):
- mom-2 (Protein mom-2)
- mir-84 (ncRNA)
- eps-8 (SAM domain-containing protein;SH3 domain-containing protein)
- apx-1 (Anterior pharynx in excess protein 1;Delta-like protein;EGF-like domain-containing protein)
- lin-25 (Protein lin-25)
- cdf-1 (Cation diffusion facilitator family protein 1;Zinc transporter 1)
- let-765 (Protein strawberry notch homolog)
- dre-1 (F-box domain-containing protein;F-box protein dre-1)
- lin-36 (Protein lin-36)
- hst-2 (Heparan sulfate 2-O-sulfotransferase hst-2)
- eor-2 (EOR-2)
- cki-2 (Cyclin-dependent kinase inhibitor domain-containing protein)
- alx-1 (Apoptosis-linked gene 2-interacting protein X 1)
- ddb-1 (DNA damage-binding protein 1)
- sur-2 (Mediator of RNA polymerase II transcription subunit 23)
- eor-1 (C2H2-type domain-containing protein;Zinc finger protein)
- ZK795.3 (Brix domain-containing protein ZK795.3)
- egl-17 (uncharacterized protein)
- egl-20 (Protein Wnt)
- dsl-1 (Delta-like protein dsl-1)
- daf-12 (Nuclear hormone receptor HR3;Nuclear hormone receptor family member daf-12)
- smp-1 (Sema domain-containing protein;Semaphorin-1A)
- ect-2 (Protein ECT2)
- cwn-2 (Protein Wnt-2)
- plx-1 (Sema domain-containing protein)
- lin-17 (Frizzled-4)
- vang-1 (Vang-like protein)
- lag-2 (Protein lag-2)
- egl-18 (Putative transcription factor egl-18)
- syg-2 (Nephrin;Synaptogenesis protein syg-2)
- sel-2 (Putative neurobeachin homolog)
